# GOBP_REGULATION_OF_WOUND_HEALING_SPREADING_OF_EPIDERMAL_CELLS

Organism: Mus musculus
Source: MSigDB 2026.2.Mm, GO biological process

regulation of wound healing, spreading of epidermal cells

Members (9):
- Mtor (mechanistic target of rapamycin kinase)
- Rreb1 (ras responsive element binding protein 1)
- Clasp2 (CLIP associating protein 2)
- Fermt1 (fermitin family member 1)
- Clasp1 (CLIP associating protein 1)
- Fermt2 (fermitin family member 2)
- Fignl2 (fidgetin-like 2)
- Pten (phosphatase and tensin homolog)
- Phldb2 (pleckstrin homology like domain, family B, member 2)

Exact source: GO:1903689
